# isolated anhidrosis with normal sweat glands

Organism: Homo sapiens
Source: GenCC gene-disease validity submissions

Genes (1):
- ITPR2 (inositol 1,4,5-trisphosphate receptor type 2): limited (autosomal recessive, Labcorp Genetics (formerly Invitae)) PMID:25329695; supportive (autosomal recessive, Orphanet) PMID:25329695

Identifier: MONDO:0007118
